hsa-miR-501-3p
Homo sapiens, Harmonizome dataset TargetScan Predicted Conserved microRNA Targets

Link: http://www.targetscan.org/cgi-bin/targetscan/vert_70/targetscan.cgi?mirg=hsa-miR-501-3p
Set type: microRNA
Association: target gene-microRNA associations predicted using conserved miRNA seed sequences
Measurement: association by computational motif search

Genes (226):
SEC63, ADAMTS3, SNX13, SAMD12, SEMA3C, NAP1L5, ARPP21, ZBTB43, RBMS1, MYNN, MYCN, TSHZ3, KCTD9, ZMYM4, RBM41, ST8SIA2, RPRD1B, CUX1, LMX1A, CHMP1B, UBE2H, RNF144A, COL10A1, CLIC4, DCC,
ATXN1, ATP1B1, CIT, SLC25A26, OGT, TFDP2, SRSF3, APAF1, TCEAL4, EML6, RAI14, SPOCK1, HERC1, JADE1, TRERF1, RCC2, CSDE1, TULP4, CDK6, TP53INP1, KDM7A, ATP11A, ELAVL2, RC3H1, TARDBP,
PPP3CC, CBLL1, KDM4A, PPP2R2C, B4GALT5, ZFHX4, NRBF2, POU3F1, LSM5, PSD3, DNAJB6, PHOX2B, HYCC2, HMGCS1, ANP32E, ATL1, PPP2R5E, PTPRF, MPL, ASPHD2, CDH5, KLF12, HOXD10, SHPRH, KIAA0408,
GAN, GLI2, ADCY2, DCUN1D5, KRAS, DOK6, ZC3H12C, PRRC2C, CLDN11, TUSC1, USP37, OSBPL3, RMND5A, KBTBD2, PLS3, ZRANB2, HOXC11, ESRRG, NONO, RPL15, CFAP44, ACTN1, TENM2, GABPA, PEX5L,
TGFBR3, DRD1, PPP3CA, NECTIN4, AFF4, CRAMP1, TRAK1, STIM2, SETD7, ZIC4, NIPSNAP2, TMEM151B, COL4A3, PCDH9, NR1D2, CPEB2, SLC39A9, KPNA4, SLITRK3, SBNO1, PDE3B, FJX1, TMEM248, FGF9, TET3,
HERC3, RUFY3, CIPC, TMEM198, ARID5B, AHCYL1, AHR, PTBP2, PRPF3, CBFA2T2, SYNE2, UCHL5, PAFAH1B2, CNOT6L, IER5L, PPP4R3A, SERTAD2, UBE2E2, BHLHE41, AGFG1, NCOA4, CACNA1E, EEA1, WTAP, A1CF,
XKR6, ANKRD50, LIN7C, LYSMD3, PLEKHB2, PPP3R1, WDR82, UBE2R2, BCL7A, LDHA, DCLK1, LHX1, RAP1A, CSNK1A1, PEG10, ZNF644, DIAPH1, PDZD2, RPH3A, SNX18, YY1, NOS1, MLLT6, FNBP1L, PSIP1,
RAPGEF2, EFCAB14, STRN, TET1, MEF2A, XPO1, SCN2A, DLGAP2, SET, KCNA1, ANKRD52, SCN2B, CALD1, CCDC50, CLASP2, GRIA1, PLD3, NLK, STK24, CBL, APC, EVI5, ANTXR2, MTCL3, BCLAF3,
NHSL3, MEGF10, RUNX1T1, ONECUT2, E2F3, LUZP1, FOXP2, HNRNPDL, ANKRD28, PCDH17, RIMKLA, NUS1, KCMF1, FAM131B, ATP2B4, ZBTB33, GPR107, SLC8A2, RORA, FXR1, AMOTL1, MGAT3, PTPRD, COL19A1, NUCKS1,
SH3PXD2A
